Organism: Mus musculus
Source: miEAA, GO Annotations indirect mature

microRNAs (11):
- mmu-miR-301b-3p
- mmu-miR-3110-5p
- mmu-miR-5125
- mmu-miR-26a-5p
- mmu-miR-423-3p
- mmu-miR-19b-3p
- mmu-miR-150-5p
- mmu-miR-5127
- mmu-miR-7b-5p
- mmu-miR-541-5p
- mmu-miR-30e-5p

microRNA set: mitochondrial electron transport, cytochrome c to oxygen (GO:0006123)
